Set: EW-12
Species: Homo sapiens
Database: Harmonizome dataset Sanger Dependency Map Cancer Cell Line Proteomics
Link: https://cellmodelpassports.sanger.ac.uk/passports/SIDM00200
Set type: cell line
Association: gene-cell line associations by differential expression of genes across cell lines
Measurement: protein expression by mass spectrometry

Higher abundance (98):
AARS2, ACAD8, ACTA2, ALDH5A1, ARMC1, ATP11C, ATP7A, BCL11B, BPHL, CAD, CBX5, CCAR2, CHAMP1, CHD3, CNTN5, CPSF1, CSTF1, DDX17, DFFA, DPYSL2, EFNB1, EIF4G3, ENY2, ERI3, FCGRT,
GMEB2, GNB1L, GXYLT1, H2AC3P, HMGN2, HNRNPH2, HSCB, HSD17B10, HUWE1, IFT27, IGF2BP1, IRS2, ITGA2, KDSR, KMO, LLGL2, LRRC47, MAP7D2, MTFR1L, NCOA5, NME4, NONO, NUDT11, NUDT3, OR4K3,
OSGEPL1, PBDC1, PBRM1, PDHA1, PDS5B, PHF6, PHOSPHO1, PITPNB, PLPP6, POGZ, POLR2F, POLR3D, PPIL1, PPIL4, PPP2R2A, PRKDC, PTPRS, PUM1, RAE1, RBM12B, RPRD1A, RRAGC, RRN3, RTCA, SLFN11,
SMARCB1, SMARCC1, SMARCD1, SMARCE1, SSBP1, TARDBP, TES, TFAP2D, THOC3, TIA1, TIMM13, TNS3, UBA1, UQCC2, URB2, USP29, VMA21, VTN, WRN, ZC3H6, ZMYM3, ZNF326, ZNF516

Lower abundance (99):
- NOL4L (nucleolar protein 4 like)
- CLTCL1 (clathrin heavy chain like 1)
- FZD7 (frizzled class receptor 7)
- TXNDC15 (thioredoxin domain containing 15)
- PARVA (parvin alpha)
- MYOZ2 (myozenin 2)
- FAM120A (family with sequence similarity 120 member A)
- MT-CO2 (mitochondrially encoded cytochrome c oxidase II)
- CNPY4 (canopy FGF signaling regulator 4)
- JMJD6 (jumonji domain containing 6, arginine demethylase and lysine hydroxylase)
- MYO18A (myosin XVIIIA)
- KMT2C (lysine methyltransferase 2C)
- STXBP2 (syntaxin binding protein 2)
- DIP2B (DIP2 acetate--CoA ligase B (putative))
- IDE (insulin degrading enzyme)
- GPR132 (G protein-coupled receptor 132)
- YIPF6 (Yip1 domain family member 6)
- CAST (calpastatin)
- GTPBP8 (GTP binding protein 8)
- RABGEF1 (RAB guanine nucleotide exchange factor 1)
- SLC6A6 (solute carrier family 6 member 6)
- CDK6 (cyclin dependent kinase 6)
- RPP38 (ribonuclease P/MRP subunit p38)
- SIGMAR1 (sigma receptor chaperone 1)
- MAST4 (microtubule associated serine/threonine kinase family member 4)
- LGALS3 (galectin 3)
- VN1R110P (vomeronasal 1 receptor 110 pseudogene)
- CPA4 (carboxypeptidase A4)
- PRKCA (protein kinase C alpha)
- CCNYL1 (cyclin Y like 1)
- SLC27A3 (solute carrier family 27 member 3)
- DDX21 (DExD-box helicase 21)
- HNRNPF (heterogeneous nuclear ribonucleoprotein F)
- RPP14 (ribonuclease P/MRP subunit p14)
- CSTF2T (cleavage stimulation factor subunit 2 tau variant)
- BOLA1 (bolA family member 1)
- CCNA2 (cyclin A2)
- KCTD1 (potassium channel tetramerization domain containing 1)
- MAP7 (microtubule associated protein 7)
- IRF2BP2 (interferon regulatory factor 2 binding protein 2)
- LSR (lipolysis stimulated lipoprotein receptor)
- DDA1 (DET1 and DDB1 associated 1)
- ARPC1B (actin related protein 2/3 complex subunit 1B)
- STRIP2 (striatin interacting protein 2)
- PPIL3 (peptidylprolyl isomerase like 3)
- ZNF8 (zinc finger protein 8)
- S100A16 (S100 calcium binding protein A16)
- GALNT7 (polypeptide N-acetylgalactosaminyltransferase 7)
- ORC6 (origin recognition complex subunit 6)
- CD47 (CD47 molecule)
- GNPAT (glyceronephosphate O-acyltransferase)
- PCLO (piccolo presynaptic cytomatrix protein)
- EPHA2 (EPH receptor A2)
- RHOG (ras homolog family member G)
- NT5C2 (5'-nucleotidase, cytosolic II)
- FLOT2 (flotillin 2)
- PIGBOS1 (PIGB opposite strand 1)
- BRCA1 (BRCA1 DNA repair associated)
- OAT (ornithine aminotransferase)
- MRRF (mitochondrial ribosome recycling factor)
- HK1 (hexokinase 1)
- GLUD1 (glutamate dehydrogenase 1)
- CACUL1 (CDK2 associated cullin domain 1)
- PARN (poly(A)-specific ribonuclease)
- NAP1L5 (nucleosome assembly protein 1 like 5)
- PTER (phosphotriesterase related)
- GPAA1 (glycosylphosphatidylinositol anchor attachment 1)
- PIP4K2A (phosphatidylinositol-5-phosphate 4-kinase type 2 alpha)
- AKAP12 (A-kinase anchoring protein 12)
- PTDSS2 (phosphatidylserine synthase 2)
- ZC2HC1A (zinc finger C2HC-type containing 1A)
- LNPEP (leucyl and cystinyl aminopeptidase)
- POU3F4 (POU class 3 homeobox 4)
- EDIL3 (EGF like and discoidin domains 3)
- EPHX2 (epoxide hydrolase 2)
- SPECC1 (sperm antigen with calponin homology and coiled-coil domains 1)
- FLOT1 (flotillin 1)
- SRPRB (SRP receptor subunit beta)
- ZCRB1 (zinc finger CCHC-type and RNA binding motif containing 1)
- FLII (FLII actin remodeling protein)
- AP2A1 (adaptor related protein complex 2 subunit alpha 1)
- SCGN (secretagogin, EF-hand calcium binding protein)
- TUBGCP3 (tubulin gamma complex component 3)
- BAK1 (BCL2 antagonist/killer 1)
- CD276 (CD276 molecule)
- LDB1 (LIM domain binding 1)
- AREG (amphiregulin)
- ARFGEF2 (ARF guanine nucleotide exchange factor 2)
- REEP5 (receptor accessory protein 5)
- TPM2 (tropomyosin 2)
- ADD3 (adducin 3)
- TCF4 (transcription factor 4)
- SSX8P (SSX family member 8, pseudogene)
- ATP2C1 (ATPase secretory pathway Ca2+ transporting 1)
- MYL11 (myosin light chain 11)
- HRAS (HRas proto-oncogene, GTPase)
- UBAC2 (UBA domain containing 2)
- ATP1B1 (ATPase Na+/K+ transporting subunit beta 1)
- CAV2 (caveolin 2)
